Set: ASC1
Organism: Saccharomyces cerevisiae
Source: YeastEnrichr library PPI Hubs BioGRID 2018
Set type: interaction partners of the named gene

Genes (177):
ACT1, ADI1, ARD1, ASC1, ATP7, BCY1, BFR1, BRE5, BUD14, CCR4, CDC33, CHC1, CHS5, CHS6, CLU1, CMK1, CNB1, COQ5, CPR1, CPR6, CRM1, CSE4, CYR1, DEF1, DHH1,
DIA1, DSN1, EAP1, ECM29, EFT1, ENP1, ENP2, ENT3, ESC1, FAP7, FPR1, GCN5, GIS2, GPA2, HEK2, HEL2, HIS6, HRR25, HSM3, HSP82, HTA2, HTZ1, IRA2, KIN3, KRI1,
KRR1, LIP5, LSM1, LSM12, LTE1, LYS9, MBF1, MCA1, MIS1, MLP2, MMS22, MVD1, NAB2, NAB6, NAN1, NAT1, NEW1, NIP1, NOB1, NOC4, NOP56, NOT3, PAT1, PBP1, PBP4,
PEX11, PEX29, PMP1, POB3, PRE1, PRP19, PRP43, PRT1, PSP2, PST2, PTC7, PUF2, RAD3, RET2, RFA1, RIM11, RLP7, RPA190, RPD3, RPG1, RPL10, RPL11A, RPL12A, RPL18A, RPL1A,
RPL23A, RPL25, RPL9A, RPN1, RPN11, RPO31, RPS0A, RPS11A, RPS14A, RPS14B, RPS2, RPS20, RPS26A, RPS26B, RPS3, RPS4A, RPS5, RPT5, RQC1, RQC2, RSC58, RVB1, RVB2, SAH1, SAM50,
SAN1, SAS10, SBP1, SCP160, SDO1, SEC26, SGF29, SGTA, SHB17, SHS1, SKI3, SKI8, SKT5, SLF1, SLT2, SMB1, SMI1, SMY2, SPT5, SQS1, SRO9, SRP1, SSB2, SSE1, SSZ1,
STE20, STM1, SUP35, SYH1, THR1, TIF11, TIF4631, TMA22, TMA46, TNFAIP1, TOM1, UBC, UBP13, UBP2, UBP3, URA2, URA6, UTP22, VID24, VID30, XRN1, YCF1, YOR385W, YPK1, YPT7,
YTA7, ZUO1
